Organism: Homo sapiens
Source: ChEA3 tissue library, adipose
Content: genes co-expressed with the factor in samples of this tissue

Co-expressed genes (300):
ACTBP8, IFITM5, EIF1P3, OR4K8P, PRPF38AP2, RP11-420K14.9, HNRNPA1P4, PIGFP2, MYO3A, RP11-20I23.1, RP11-87C12.2, VWA5B2, ANXA2P2, FRG1EP, XXBAC-B562F10.11, SNORC, TEKT3, PLPPR3, CTD-3006G17.2, ZNF80, CH17-184J24.1, AHSP, CTD-3105H18.18, RP11-480I12.9, ANKUB1,
ZNF257, EPHA10, FTH1P10, OR5BK1P, PCDHB5, RP11-603J24.9, LRRTM2, ASPHD2, RP4-791C19.1, KRT8P12, SAMD5, MYCL, PON3, ZNF99, TAF5, KCNMB3, RP11-561B11.2, H4C9, LILRA5, BRD7P2, RCOR2, TOR1B, RBM14-RBM4, ESCO1, TPRXL,
OLR1, DTYMK, MXD3, CYB5R2, POC5, LBX2, BLOC1S3, DNAJC2, PEX39, OSBPL7, UBE2Q2P2, SLC18A2, HRNR, STAP2, FLT3LG, TRPV3, SPTBN4, MMAA, SCNN1A, MAP3K12, VPS26C, SEPTIN1, ZBTB48, STIL, RP11-47I22.4,
RHEX, RNF121, TMCC2, PYCARD, AMT, BCLAF3, SBK1, CDH12, RUBCNL, ZNF329, TTC21A, ZSWIM9, EIF3FP3, TICAM2, PHACTR1, SLC10A5, PTRH2, CDC42P6, PSMD9, ZFP62, ARMH3, PITX2, ZNF687, COL4A6, PDXP,
BSDC1, RITA1, ERI2, WDR89, STON2, H2BC9, TPD52, PKD1L1, BBS9, FPR2, SUFU, ATG12, ZNF101, RNF25, SIRAL1, ZNF559, IL17RA, CPQ, KIAA1614, ZNF248, QSOX2, KLHL2, SLC16A10, AC004386.4, DISP2,
SOX6, CCP110, ORMDL2, MOSPD1, ABCC10, RIOK2, RPP14, SPPL2B, RFFL, ACBD6, PGS1, IFT172, KRI1, CDYL, POPDC1, RSBN1L, DNAJC9, AOC4P, RSAD1, NEK8, GMCL1, ETNK2, H4C16, ZNF430, SLC18B1,
RP11-307A17.2, PHF8, SLC37A3, ST8SIA1, PTH1R, CYTH2, BRD9, ZNF335, TMC5, PLAA, UBE2O, BTBD19, NAIP, OGFOD3, RBM27, TTPAL, REC8, DBP, GNPDA2, ZNF580, PDZRN3, TMEM209, PCIF1, NCAPG2, ZDHHC16,
RCCD1, DNAJC4, NOVA2, FGD6, GTF2E2, MAST3, DNAJC19, MRPL55, IHO1, TYW3, RGS12, NRGN, EIF1B, GYG1, CPEB2, RGMA, C12orf57, MARK2, FCMR, FTH1P5, CDC5L, BBS2, NBPF26, FAM120C, CASP3,
NRBF2, RP11-154D6.2, RGS16, MORC2, MYO10, CNIH4, FHIP1B, THTPA, CNST, ARIH2, DPM1, PCDHA4, SMIM15, UHRF1, AFF2, AGGF1, CLASRP, PHB2, WDR13, GOT1, H2BC8, TANGO2, LEPROTL1, BLOC1S2, MTX3,
PDE3A, H4C14, MBNL3, VPS8, PHF14, DCUN1D1, RPS6KA3, C3AR1, SNRPG, ANKZF1, CADM1, GSTM4, ZCCHC2, SMC6, HEXD, GTPBP1, NADK2, CEP250, GGA1, NOX4, FXR1, WWP2, PRAG1, PITHD1, BIVM-ERCC5,
H3C15, H3C14, PLAG1, SCD5, CENPC, RPS6KA4, NCK1, TLK2, ARHGAP25, UFD1, VAC14, PGPEP1, CRKL, JADE2, FAF1, GTF3C3, IL23A, ZMYM2, PLD1, TMEM87B, RGP1, GTF2IP20, MAU2, RPTOR, NFATC2IP,
ATXN7L3, ANKRD36C, SLC52A2, RPS23P8, SIRT1, NUP58, DYRK2, LATS1, NSUN2, MARCHF8, TAOK3, NBPF11, FAM229B, TRMT44, RP11-343C2.11, CTC1, COG8, ITPRID2, NOP58, SIAE, RXRB, MAN1A2, MARF1, MS4A6A, KDM6A

Transcription factor: MAFA (MAF bZIP transcription factor A)
